Organism: Homo sapiens
Source: Gene Ontology annotations
Aspect: biological process
Evidence codes: IBA biological aspect of ancestor; IDA direct assay; IEA electronic annotation; IMP mutant phenotype; NAS non-traceable author statement

Genes annotated directly (11):
- TBC1D21 (TBC1 domain family member 21): involved in, IBA
- RAB5C (RAB5C, member RAS oncogene family): involved in, IMP PMID:17562788; IMP (has input EGF) PMID:17562788; IEA
- SGSM3 (small G protein signaling modulator 3): involved in, IMP (has input EGF) PMID:16086013; IMP (has input EGF) PMID:17562788
- RAB35 (RAB35, member RAS oncogene family): involved in, IMP PMID:17562788
- RAB5B (RAB5B, member RAS oncogene family): involved in, IMP PMID:17562788; IMP (has input EGF) PMID:17562788; IEA
- RAB11A (RAB11A, member RAS oncogene family): involved in, NAS PMID:11163216
- SORT1 (sortilin 1): involved in, IDA PMID:11331584
- USP6NL (USP6 N-terminal like): involved in, IMP PMID:17562788; IBA
- COMMD1 (copper metabolism domain containing 1): involved in, IDA PMID:21741370; IBA
- ALDH7A1 (aldehyde dehydrogenase 7 family member A1): involved in, IDA PMID:31492851
- RAB5A (RAB5A, member RAS oncogene family): involved in, IMP PMID:16086013; IMP (has input EGF) PMID:17562788; IEA

GO term: plasma membrane to endosome transport
Transport of a vesicle from the plasma membrane to the endosome.
Identifier: GO:0048227
Parent terms: is a vesicle-mediated transport
